# Regulation of pyruvate metabolism

Organism: Homo sapiens
Source: Harmonizome dataset Reactome Pathways 2024
Set type: pathway
Association: protein-pathway associations from curated pathways
Measurement: association by literature curation

Genes (33):
- UBC (ubiquitin C)
- PGAM5 (PGAM family member 5, mitochondrial serine/threonine protein phosphatase)
- SIRT4 (sirtuin 4)
- PDK3 (pyruvate dehydrogenase kinase 3)
- PDP2 (pyruvate dehydrogenase phosphatase catalytic subunit 2)
- GID4 (GID complex subunit 4 homolog)
- GID8 (GID complex subunit 8 homolog)
- PDPR (pyruvate dehydrogenase phosphatase regulatory subunit)
- DLAT (dihydrolipoamide S-acetyltransferase)
- PDHB (pyruvate dehydrogenase E1 subunit beta)
- UBB (ubiquitin B)
- UBA52 (ubiquitin A-52 residue ribosomal protein fusion product 1)
- PDHA2 (pyruvate dehydrogenase E1 subunit alpha 2)
- RMND5B (required for meiotic nuclear division 5 homolog B)
- PDK1 (pyruvate dehydrogenase kinase 1)
- DLD (dihydrolipoamide dehydrogenase)
- GSTZ1 (glutathione S-transferase zeta 1)
- RANBP9 (RAN binding protein 9)
- MKLN1 (muskelin 1)
- ME1 (malic enzyme 1)
- PDK2 (pyruvate dehydrogenase kinase 2)
- LDHA (lactate dehydrogenase A)
- RPS27A (ribosomal protein S27a)
- ARMC8 (armadillo repeat containing 8)
- NEK1 (NIMA related kinase 1)
- PDHA1 (pyruvate dehydrogenase E1 subunit alpha 1)
- PDHX (pyruvate dehydrogenase complex component X)
- MAEA (macrophage erythroblast attacher, E3 ubiquitin ligase)
- PDK4 (pyruvate dehydrogenase kinase 4)
- WDR26 (WD repeat domain 26)
- PDP1 (pyruvate dehydrogenase phosphatase catalytic subunit 1)
- RMND5A (required for meiotic nuclear division 5 homolog A)
- PKM (pyruvate kinase M1/2)

Link: https://reactome.org/PathwayBrowser/#/R-HSA-9861718
